Gene list: CD8A
Species: Homo sapiens
Database: Harmonizome dataset MSigDB Cancer Gene Co-expression Modules
Description: CD8a molecule. The CD8 antigen is a cell surface glycoprotein found on most cytotoxic T lymphocytes that mediates efficient cell-cell interactions within the immune system. The CD8 antigen acts as a coreceptor with the T-cell receptor on the T lymphocyte to recognize antigens displayed by an antigen presenting cell in the context of class I MHC molecules. The coreceptor functions as either a homodimer composed of two alpha chains or as a heterodimer composed of one alpha and one beta chain. Both alpha and beta chains share significant homology to immunoglobulin variable light chains. This gene encodes the CD8 alpha chain. Multiple transcript variants encoding different isoforms have been found for this gene. [provided by RefSeq, Nov 2011] (NCBI Entrez Gene Database, 925)
Link: http://www.broadinstitute.org/gsea/msigdb/cards/MORF_CD8A
Set type: co-expressed gene
Association: gene-gene associations by co-expression of genes across collections of microarray samples
Measurement: gene expression by microarray or RNA-seq

Genes (127):
- MYT1 (myelin transcription factor 1)
- FBXL4 (F-box and leucine rich repeat protein 4)
- HNF1A (HNF1 homeobox A)
- HSD3B2 (hydroxy-delta-5-steroid dehydrogenase, 3 beta- and steroid delta-isomerase 2)
- VSTM4 (V-set and transmembrane domain containing 4)
- SLC22A6 (solute carrier family 22 member 6)
- AOC4P (amine oxidase copper containing 4, pseudogene)
- MAP2 (microtubule associated protein 2)
- BCL2L11 (BCL2 like 11)
- TMEM26 (transmembrane protein 26)
- SERPINA4 (serpin family A member 4)
- R3HCC1L (R3H domain and coiled-coil containing 1 like)
- RREB1 (ras responsive element binding protein 1)
- TENM4 (teneurin transmembrane protein 4)
- S100A5 (S100 calcium binding protein A5)
- COL19A1 (collagen type XIX alpha 1 chain)
- IFNA10 (interferon alpha 10)
- COL14A1 (collagen type XIV alpha 1 chain)
- COX6A2 (cytochrome c oxidase subunit 6A2)
- NTNG2 (netrin G2)
- TSSK2 (testis specific serine kinase 2)
- ABO (ABO, alpha 1-3-N-acetylgalactosaminyltransferase and alpha 1-3-galactosyltransferase)
- NR3C2 (nuclear receptor subfamily 3 group C member 2)
- FAS (Fas cell surface death receptor)
- CCL16 (C-C motif chemokine ligand 16)
- CAMK4 (calcium/calmodulin dependent protein kinase IV)
- PHLDB1 (pleckstrin homology like domain family B member 1)
- HTR1E (5-hydroxytryptamine receptor 1E)
- EXOC4 (exocyst complex component 4)
- BMP10 (bone morphogenetic protein 10)
- IGKV7-3 (immunoglobulin kappa variable 7-3 (pseudogene))
- ADAMTSL3 (ADAMTS like 3)
- ZBTB40 (zinc finger and BTB domain containing 40)
- FOSL1 (FOS like 1, AP-1 transcription factor subunit)
- KDR (kinase insert domain receptor)
- B3GNT3 (UDP-GlcNAc:betaGal beta-1,3-N-acetylglucosaminyltransferase 3)
- FSHR (follicle stimulating hormone receptor)
- GPR171 (G protein-coupled receptor 171)
- ACKR1 (atypical chemokine receptor 1 (Duffy blood group))
- PHOX2B (paired like homeobox 2B)
- GCA (grancalcin)
- FAM153B (family with sequence similarity 153 member B)
- IGH (immunoglobulin heavy locus)
- ATXN3 (ataxin 3)
- LORICRIN (loricrin cornified envelope precursor protein)
- F2RL3 (F2R like thrombin or trypsin receptor 3)
- ITGA2 (integrin subunit alpha 2)
- ARL3 (ARF like GTPase 3)
- SUPT3H (SPT3 homolog, SAGA and STAGA complex component)
- CDC73 (cell division cycle 73)
- ZNF157 (zinc finger protein 157)
- JRKL (JRK like)
- IL11RA (interleukin 11 receptor subunit alpha)
- SGCD (sarcoglycan delta)
- MLLT10 (MLLT10 histone lysine methyltransferase DOT1L cofactor)
- PCDHGB7 (protocadherin gamma subfamily B, 7)
- SIM2 (SIM bHLH transcription factor 2)
- PSG1 (pregnancy specific beta-1-glycoprotein 1)
- PVR (PVR cell adhesion molecule)
- NR1I2 (nuclear receptor subfamily 1 group I member 2)
- RORB (RAR related orphan receptor B)
- CADM4 (cell adhesion molecule 4)
- LECT2 (leukocyte cell derived chemotaxin 2)
- CXCL5 (C-X-C motif chemokine ligand 5)
- KRT34 (keratin 34)
- RAD51D (RAD51 paralog D)
- GUCY2F (guanylate cyclase 2F, retinal)
- OCM (oncomodulin)
- EXOC6B (exocyst complex component 6B)
- ABCB1 (ATP binding cassette subfamily B member 1)
- PLA2R1 (phospholipase A2 receptor 1)
- ADAM20 (ADAM metallopeptidase domain 20)
- ITIH3 (inter-alpha-trypsin inhibitor heavy chain 3)
- ABCB10 (ATP binding cassette subfamily B member 10)
- APOBEC1 (apolipoprotein B mRNA editing enzyme catalytic subunit 1)
- CYP2E1 (cytochrome P450 family 2 subfamily E member 1)
- ZSCAN26 (zinc finger and SCAN domain containing 26)
- EPHB2 (EPH receptor B2)
- POU6F1 (POU class 6 homeobox 1)
- ABCC8 (ATP binding cassette subfamily C member 8)
- PTPRB (protein tyrosine phosphatase receptor type B)
- ASB4 (ankyrin repeat and SOCS box containing 4)
- KLRC4 (killer cell lectin like receptor C4)
- MC5R (melanocortin 5 receptor)
- LGI1 (leucine rich glioma inactivated 1)
- KNG1 (kininogen 1)
- SLC15A1 (solute carrier family 15 member 1)
- RXRG (retinoid X receptor gamma)
- COL8A1 (collagen type VIII alpha 1 chain)
- TBX19 (T-box transcription factor 19)
- PART1 (prostate androgen-regulated transcript 1)
- MAGEA9 (MAGE family member A9)
- TIE1 (tyrosine kinase with immunoglobulin like and EGF like domains 1)
- PLPPR4 (phospholipid phosphatase related 4)
- CALN1 (calneuron 1)
- RUNX2 (RUNX family transcription factor 2)
- ZNF141 (zinc finger protein 141)
- HCRTR2 (hypocretin receptor 2)
- MAGEA8 (MAGE family member A8)
- P2RY10 (P2Y receptor family member 10)
- GLRA3 (glycine receptor alpha 3)
- DBT (dihydrolipoamide branched chain transacylase E2)
- ITGBL1 (integrin subunit beta like 1)
- DMD (dystrophin)
- IVL (involucrin)
- ERCC4 (ERCC excision repair 4, endonuclease catalytic subunit)
- SLC4A8 (solute carrier family 4 member 8)
- AQP7 (aquaporin 7)
- PGM3 (phosphoglucomutase 3)
- CD8A (CD8 subunit alpha)
- NRXN1 (neurexin 1)
- GPR19 (G protein-coupled receptor 19)
- FZD5 (frizzled class receptor 5)
- FGF18 (fibroblast growth factor 18)
- NPFF (neuropeptide FF-amide peptide precursor)
- SPA17 (sperm autoantigenic protein 17)
- PDCD1 (programmed cell death 1)
- GPR18 (G protein-coupled receptor 18)
- PDE4D (phosphodiesterase 4D)
- GJB5 (gap junction protein beta 5)
- POLR1HASP (POLR1H antisense, pseudogene)
- SLC6A2 (solute carrier family 6 member 2)
- SGPL1 (sphingosine-1-phosphate lyase 1)
- KRT2 (keratin 2)
- ELAVL2 (ELAV like RNA binding protein 2)
- TANC2 (tetratricopeptide repeat, ankyrin repeat and coiled-coil containing 2)
- STAC (SH3 and cysteine rich domain)
